PMC9378837-Table 3.xlsx-ESR2 Upstream Regulators-2000-2021 QIAGEN All Rights Reserved ESR2
Homo sapiens, Enrichr library Rummagene transcription factors

Study: PMC9378837
Set type: gene sets mined from supplementary tables of open-access papers
Resource: https://rummagene.com/

Genes (515):
EPAS1, SPARC, FABP5, CD22, PGR, IPMK, BEX1, CACNB3, TSSK3, SERPINF1, PTPRG, IL23R, CAMKK1, STEAP3, HSF4, KIF21A, OGA, CREBBP, CDX2, PSMB11, CAV2, NTRK2, ITGB3, SOX2, KLHL13,
CYTL1, CACNA1C, DGCR8, FERMT2, REL, PTPRM, MEF2C, MSGN1, NOTCH1, IRS1, ARHGDIG, TNFAIP6, MSTN, INSR, SEMA3A, SOCS2, PCSK1, FOS, ID2, FAM13A, PLK1, PTGS2, CTSG, PPARGC1A, COMMD9,
CTF1, RPS6KA4, PCGF2, TNFRSF13C, KLF11, CAT, HMGA1, DRD2, EHF, TIGIT, RBL1, NR4A1, POMC, DRP2, CTNND1, CYSLTR2, JUN, NRF1, GCOM1, LEF1, PTPRE, EGR3, HOXB4, ARRB1, LAMB1,
GDF2, INHBC, LGALS1, HHEX, GDF9, PTS, MAPKAPK3, PLSCR1, PLN, BACH2, MMP8, RASSF1, GLI1, STAT3, ANLN, IL25, RBPJ, PPP1CA, FAT1, METTL14, LMTK3, IL9, EDN3, EDN1, TAF4,
RUNX1, NR3C2, NR2F2, ZBTB17, EEF2K, NANOG, SOD1, DVL3, MAPKAPK2, FGF1, F2, CLCA1, MYB, INHBE, TEAD4, NLRP3, SOX1, DHTKD1, S100A9, NCOR2, KL, SKI, SGTA, FOXF1, ERBB4,
MED1, ERBB2, KLF2, SFTPA2, DACT1, SGCG, CUL7, MTOR, BCL11B, MYF6, BDNF, HLX, MYOCD, JUNB, ARHGAP35, CXCL12, NOX3, IL17A, LCN2, IHH, MAFB, TNFSF11, GATA3, NEUROG1, RELA,
HAND1, ESR2, LAMA4, KLF6, POSTN, BTG3, PPP1R3A, ANK2, IL4, RGS2, TNFRSF8, FGFR2, EPHX2, ETF1, IL11, UBA1, EVC, MRTFB, FGF10, PTCH1, RGS4, F7, INSC, RCE1, TSC2,
CALCA, HGF, COL5A1, PIAS4, TBXT, NEUROG3, DYSF, WWC1, FHL1, ANGPT2, IL6, PLPP3, WNT3A, CSF1, APLN, ICMT, TEAD1, SMARCA4, NELFE, HDAC2, BRD2, DSCAML1, KDM5B, KIT, PAM,
NR5A1, TEAD2, PIK3CA, NFKBIA, AGRN, ETV5, CD5, IL1A, SOX5, PTBP3, HMOX1, SPRY1, FOXO3, IRS2, CYP4F3, COL18A1, UHMK1, MAP3K10, NTHL1, KDM3A, IL9R, TMPRSS2, PPARG, HRAS, AKAP10,
CTDNEP1, ITGB1, RPS6KA1, NDST1, BSG, BMP6, IGF1, MEX3C, CUX2, GJA1, RAC2, NRG1, RAB7A, RXFP2, PRKAA2, E2F1, EWSR1, POFUT1, MYOF, PTH, JARID2, PLAUR, CCN5, FBXW8, FABP5P3,
IFNG, HOXA9, GPI, ME1, PRDM5, RRM1, HEXIM1, ADAM12, HIC1, MMP14, ANXA7, EGFR, CSF2, SPP1, RPS4X, FOXM1, BEX2, F2RL1, GSK3B, TGFB3, ARHGAP31, LIPG, CACNB2, SOCS7, APBA1,
ZNF366, CNTF, ROR1, SMAD4, GLI2, CSGALNACT1, PPP3R1, TPH2, CNR1, CCND1, PRNP, SERPINE1, LPL, HIF1A, DLL4, RAB27B, PIBF1, MYOD1, BMP10, PLCG1, WT1, NBEAL2, PROX1, MGAT3, MAPK1,
WNT1, ERG, AGT, ADGRG1, GATA1, TGFB1, RIN3, IGF2, IGFALS, GMNN, FGF2, APC, CCNC, RLIM, EMP2, FOSL1, INHA, YY1, ADAM15, TP53, MAPT, NCOA6, ZEB1, QKI, IL5,
SMAD3, MAPK3, TIPIN, SERPINH1, PTEN, KDM1A, WDR5, CREB1, IBSP, SOX9, KDM3B, SERPINE2, FGFR1, DSCAM, STAT6, SPR, NOSTRIN, IKZF1, IGFBP1, ITGB5, TREM1, TLR4, DGAT1, SFTPA1, RPS6KB1,
DSG2, RAF1, VCAN, SOX3, KRT19, NR4A2, DCN, SP1, MZF1, CTNNB1, SEMA6A, FUBP3, HEY2, ITGA2, ATN1, PRG2, NFIB, ITGB8, TWIST1, IL33, KLF1, CSF3, ITGAL, GRB14, GAL3ST1,
LYN, VEGFA, IL2RB, CDK5, PDX1, EGR2, IL2, CNGA2, SETD2, TIMP3, BMP7, FAS, ADAMTS3, DMTN, CRK, PTPN23, TERT, AHR, RUNX1T1, KRAS, FGFR4, PLAU, TGFB2, IGF1R, ZNF202,
PRR13, MAPK11, DAG1, SNCA, GPER1, ARNT, ALDH1A1, OSM, MGP, ISL1, KLHL9, COLQ, NANOGP1, S100A8, NR1H2, SH3BP2, NSD3, RUNX3, TWIST2, PTK2, LDB1, CD1D, EGF, PNPLA2, GTF2I,
NPY, NFYA, PAK2, LEP, PDCL3, THY1, IL1B, ESR1, MAPK14, COMMD5, MTA3, DUSP6, LIF, TERF2IP, SMAD7, INTU, MALT1, NOTCH4, TRIB2, FOXC2, TP63, SMO, ETS1, MYZAP, DLL1,
POLR2M, SP3, GLI3, APP, HOXA10, FASN, FUT9, CLCA2, CGA, DMD, CDO1, DBX1, KLF4, KNG1, ENG, HTT, HSPB1, NR2F1, PPP1R14B, TP73, DNMT1, PRKAA1, PKD1, EP300, TIAM2,
LMNB1, LGALS3, TNF, SIRT1, NOX4, CITED1, TREM2, RAPGEF4, SMAD2, TEAD3, SSPN, YAP1, HSF1, NOTCH3, JAG2, HOXA7, UBE2M, AR, IL10RA, FOXN3, LMO2, JAK1, LRP5, DVL2, TCF7L2,
POU4F1, MKNK1, RET, PSEN1, GSK3A, DNMT3B, DICER1, MET, SRF, GRB10, TMPRSS4, KDM4B, TRH, EXT2, NANOGP8
